Organism: Drosophila melanogaster
Source: Gene Ontology annotations
Aspect: biological process
Evidence codes: IBA biological aspect of ancestor; IMP mutant phenotype

Genes annotated directly (7):
- dve (defective proventriculus): involved in, IMP PMID:21376808
- Mvl (Malvolio): involved in, IMP PMID:18281333
- Ctr1C: involved in, IMP PMID:20351114; IBA
- ATP7 (ATP7): involved in, IBA
- Ctr1B: involved in, IBA
- Psn (Presenilin): involved in, IMP PMID:23667524
- Ctr1A: involved in, IBA

GO term: copper ion import
The directed movement of copper ions into a cell or organelle.
Identifier: GO:0015677
Synonyms: copper ion uptake
Parent terms: is a copper ion transport
